inviable spore with abnormal morphology
Schizosaccharomyces pombe, PomBase single-locus phenotype annotations

A viability phenotype in which a spore is unable to survive under conditions in which wild type spores survive, and has an abnormal morphology (i.e. size, shape, or structure). An inviable spore does not germinate.

Identifier: FYPO:0000309
Synonyms: lethal; spore with abnormal morphology
Parent terms: is a abnormal spore morphology; is a inviable spore
Child terms with annotated genes: inviable small spore (4); inviable swollen spore (3)

Genes whose perturbation gives this phenotype (5):
- eme1 (Holliday junction resolvase subunit Eme1): eme1delta (deletion, microscopy) PMID:11719193
- mus81 (Holliday junction resolvase subunit Mus81): mus81delta (deletion, microscopy) PMID:11719193
- nda2 (tubulin alpha 1): nda2-noD (amino_acid_mutation, Not assayed or wild type, microscopy) PMID:34798057
- pom2 (DYRK family protein kinase Pom2): pom2delta (deletion, microscopy) PMID:22174761
- wtf13 (wtf meiotic drive antidote Wtf13;wtf meiotic drive poison Wtf13): wtf13-antidote (nucleotide_mutation, Not assayed or wild type, Other) PMID:30475921

Further genes annotated to more specific terms (7):
arc5 arp3 mge1 pik3 psy1 vps17 vps5
